Organism: Caenorhabditis elegans
Source: WormEnrichr library GO Cellular Component AutoRIF Predicted zscore
Set type: genes predicted for the term from their co-expression with genes already linked to it

Genes (200):
aakg-1, abts-3, ace-2, acy-4, adm-2, aex-3, akap-1, azin-1, B0546.3, bam-2, bar-1, bris-1, brp-1, C15H9.4, C18B2.4, C26D10.6, C34F6.10, C44H9.5, camt-1, catp-7, cccp-1, cdap-2, cebp-1, ced-1, cest-26,
chc-1, ckr-2, clp-4, crim-1, cyld-1, cyp-33C7, daf-2, daf-5, daf-8, dgk-5, dkf-2, dlk-1, dyn-1, eat-6, egl-10, egl-4, egl-8, epg-5, exc-5, F09G2.1, F21D12.3, F28C1.3, F32B5.6, F32B5.7, F42G2.2,
F46G10.2, F55H12.3, fbxl-1, frm-10, frm-7, fshr-1, gbb-1, gcy-28, gem-1, gid-2, gldi-2, glt-4, gon-2, gpcp-1, gtl-1, H10D12.2, hda-4, hecd-1, hif-1, hipr-1, hir-1, hpo-11, hum-1, igeg-1, ilcr-1,
ipla-2, ipla-7, itr-1, itx-1, K03A11.5, K05F1.6, K09E9.1, kcc-2, kdin-1, kin-1, klf-1, klp-4, let-23, lfi-1, lim-9, lin-18, lin-59, lip-1, lpin-1, lst-6, M04C3.1, marc-6, mca-3, mef-2, mgl-2,
mig-39, mlk-1, mnk-1, mpz-1, mtm-10, ncr-1, ncs-2, nhl-2, nhr-126, nhr-27, nhr-5, nhr-6, nhr-88, nhx-4, nkb-1, npr-28, nrx-1, nxf-1, olrn-1, pad-1, par-1, pde-2, pde-4, pde-6, pdfr-1,
pept-3, pes-7, pgp-11, pifk-1A, pitp-1, pitr-1, pkc-1, plc-1, pld-1, plx-1, pod-2, ppm-2, ptc-1, R07E4.1, R08F11.1, rabx-5, rbc-1, rbc-2, rbf-1, rege-1, rle-1, rpm-1, rskn-2, saeg-1, scav-2,
scpl-1, scpr-1, scrm-1, skn-1, slo-2, sma-10, sma-9, spl-3, syx-2, T01E8.1, T04C9.1, T12A7.2, T19D12.6, T23F2.2, tag-77, tat-1, tat-2, tat-5, tax-6, tbc-14, tep-1, tom-1, tpa-1, tps-1, trk-1,
trpp-8, tsg-101, tub-2, ubc-8, unc-11, unc-116, unc-13, unc-14, unc-16, unc-2, unc-43, unc-53, unk-1, vhp-1, vps-54, W09D10.4, wdfy-3, Y17G7B.21, Y39A1A.22, Y47G6A.5, Y50D7A.8, Y53F4B.18, Y54G2A.26, Y71G10AR.4, ztf-17

Gene list: late endosome membrane (GO:0031902)
